# Mast cell, Lung, Lung Cancer

Organism: Homo sapiens
Source: CellMarker 2.0
Tissue: Lung
Condition: Lung Cancer

Marker genes (1):
- TPSB2 (tryptase beta 2): experiment (PMID 35108060)

Cell Ontology: CL:0000097
Papers: Lung cancer scRNA-seq and lipidomics reveal aberrant lipid metabolism for early-stage diagnosis. Science translational medicine 2022 (PMID 35108060)
